Organism: Mus musculus
Source: Alliance of Genome Resources curated wild-type expression (part 1 of 2)
Aspect: anatomical structure
Further genes annotated only to more specific terms: 360

Genes expressed here (823):
- 2810021J22Rik (RIKEN cDNA 2810021J22 gene): (TS03, RT-PCR) PMID:20412781
- A430033K04Rik: (TS03, RT-PCR) PMID:20412781
- Aatf: (TS03, RT-PCR) PMID:20412781
- Abce1: (TS03, RT-PCR) PMID:16930510
- Abt1: (TS03, RT-PCR) PMID:20412781
- Abtb2: (TS03, RT-PCR) PMID:20412781
- Acin1: (TS03, RT-PCR) PMID:20412781
- Actb: (TS03, RT-PCR) PMID:37669129
- Actn4: (TS03, RT-PCR) PMID:16998848
- Acvr1: (TS03, RT-PCR) PMID:9303341
- Adar: (TS03, RT-PCR) PMID:23571754
- Adipor1: (TS03, RT-PCR) PMID:20663797
- Adipor2: (TS03, RT-PCR) PMID:20663797
- Adrb2: (TS03, RT-PCR) PMID:15791602
- Adrb3: (TS03, RT-PCR) PMID:15791602
- Ahctf1: (TS03, RT-PCR) PMID:20412781
- Aicda: (TS03, RT-PCR) PMID:24670652
- Aire: (TS03, RT-PCR) PMID:20412781
- Ajuba: (TS03, RT-PCR) PMID:20412781
- Akt1: (TS03, western) PMID:33052068
- Ankfy1: (TS03, RT-PCR) PMID:20412781
- Anp32b: (TS03, RT-PCR) PMID:37669129
- Apex1: (TS03, RT-PCR) PMID:18784354
- Apobec1: (TS03, RT-PCR) PMID:24670652
- Aqp1: (TS03, RT-PCR) PMID:11066060
- Aqp3: (TS03, RT-PCR) PMID:10788316; (TS03, RT-PCR) PMID:11066060
- Aqp5: (TS03, RT-PCR) PMID:11066060
- Aqp6: (TS03, RT-PCR) PMID:11066060
- Aqp7: (TS03, RT-PCR) PMID:10788316; (TS03, RT-PCR) PMID:11066060
- Aqp9: (TS03, RT-PCR) PMID:11066060
- Arfgap2: (TS03, RT-PCR) PMID:20412781
- Arid1a: (TS03, RT-PCR) PMID:20412781; (TS03, RT-PCR) PMID:18448678
- Arid2: (TS03, RT-PCR) PMID:20412781
- Arid5b: (TS03, RT-PCR) PMID:20412781
- Arnt: (TS03, RT-PCR) PMID:20412781
- Arpc1b (actin related protein 2/3 complex, subunit 1B): (TS03, RT-PCR) PMID:16998848
- Ascl2: (TS03, RT-PCR) PMID:9622625
- Ash1l (ASH1 like histone lysine methyltransferase): (TS03, RT-PCR) PMID:20412781
- Atad2: (TS03, RT-PCR) PMID:20412781
- Atf1: (TS03, RT-PCR) PMID:20412781
- Atf2: (TS03, RT-PCR) PMID:20412781
- Atf4: (TS03, RT-PCR) PMID:20412781
- Atf6b: (TS03, RT-PCR) PMID:20412781
- Atp1a3: (TS03, RT-PCR) PMID:10837135
- Atp1b1: (TS03, RT-PCR) PMID:10837135; (TS03, RT-PCR)
- Atp1b2: (TS03, RT-PCR) PMID:10837135
- Atp1b3: (TS03, RT-PCR) PMID:10837135
- Atp5if1 (ATP synthase inhibitory factor subunit 1): (TS03, RT-PCR) PMID:16930510
- Atp5mc1: (TS03, RT-PCR) PMID:16930510
- Atxn1: (TS03, RT-PCR) PMID:20412781
- Aurkb: (TS03, RT-PCR) PMID:28434146
- Aurkc: (TS03, RT-PCR) PMID:28434146
- Bach1: (TS03, RT-PCR) PMID:20412781
- Bad: (TS03, northern) PMID:9771644
- Bax: (TS03, northern) PMID:9771644
- Baz1a: (TS03, RT-PCR) PMID:20412781
- Baz1b: (TS03, RT-PCR) PMID:20412781
- Baz2a: (TS03, RT-PCR) PMID:20412781
- Bbx: (TS03, RT-PCR) PMID:20412781
- Bcl2: (TS03, northern) PMID:9771644
- Bcl2l1 (BCL2-like 1): (TS03, RT-PCR) PMID:20412781; (TS03, northern) PMID:9771644
- Bcl2l10: (TS03, RT-PCR) PMID:36341977
- Bcl2l2: (TS03, northern) PMID:9771644
- Bhlhe40: (TS03, RT-PCR) PMID:20412781
- Bhmt (betaine-homocysteine methyltransferase): (TS03, RT-PCR) PMID:22847001
- Bmal1: (TS03, RT-PCR) PMID:20412781
- Bmal2: (TS03, RT-PCR) PMID:20412781
- Bmi1: (TS03, RT-PCR) PMID:24670652
- Bmpr1b: (TS03, RT-PCR) PMID:9303341
- Bnc2 (basonuclin zinc finger protein 2): (TS03, RT-PCR) PMID:20412781
- Bpgm: (TS03, RT-PCR) PMID:30482269
- Bptf: (TS03, RT-PCR) PMID:20412781
- Brd2: (TS03, RT-PCR) PMID:20412781
- Brd3 (bromodomain containing 3): (TS03, RT-PCR) PMID:20412781
- Brd4: (TS03, RT-PCR) PMID:20412781
- Brd7: (TS03, RT-PCR) PMID:20412781
- Brd8: (TS03, RT-PCR) PMID:20412781
- Brdt: (TS03, RT-PCR) PMID:20412781
- Brpf1: (TS03, RT-PCR) PMID:20412781
- Bsg: (TS03, RT-PCR) PMID:12056458
- Btbd7: (TS03, RT-PCR) PMID:20412781
- Bysl: (TS03, RT-PCR) PMID:17242206
- Bzw1: (TS03, RT-PCR) PMID:36333315; (TS03, western) PMID:36333315
- Bzw2: (TS03, RT-PCR) PMID:36333315
- Capza1 (capping actin protein of muscle Z-line subunit alpha 1): (TS03, RT-PCR) PMID:16998848
- Cbx2: (TS03, RT-PCR) PMID:20412781
- Ccar1 (cell division cycle and apoptosis regulator 1): (TS03, RT-PCR) PMID:20412781
- Ccm2: (TS03, RT-PCR) PMID:17214902
- Ccn2: (TS03, RT-PCR) PMID:22926930
- Ccna2: (TS03, RT-PCR) PMID:37669129
- Ccne1: (TS03, RT-PCR) PMID:21519154
- Cd320: (TS03, RT-PCR) PMID:37669129
- Cdc42: (TS03, RT-PCR) PMID:17154294
- Cdc5l: (TS03, RT-PCR) PMID:20412781
- Cdh1 (cadherin 1): (TS03, RT-PCR) PMID:16998848; (TS03, western) PMID:1638988
- Cdkn1a: (TS03, RT-PCR) PMID:32253738
- Cdx2: (TS03, RT-PCR) PMID:17242206
- Cebpa: (TS03, RT-PCR) PMID:20412781
- Cers5: (TS03, RT-PCR) PMID:20412781
- Cfl1: (TS03, western) PMID:19751773
- Cgn: (TS03, western) PMID:8325239
- Chd1 (chromodomain helicase DNA binding protein 1): (TS03, RT-PCR) PMID:26092847
- Chrac1 (chromatin accessibility complex 1): (TS03, RT-PCR) PMID:20412781
- Chuk: (TS03, RT-PCR) PMID:19703589
- Cic: (TS03, RT-PCR) PMID:20412781
- Cited1: (TS03, RT-PCR) PMID:20412781
- Cited2: (TS03, RT-PCR) PMID:20412781
- Cited4: (TS03, RT-PCR) PMID:20412781
- Ciz1: (TS03, RT-PCR) PMID:20412781
- Clcn1: (TS03, RT-PCR) PMID:23115349
- Clcn2: (TS03, RT-PCR) PMID:23115349
- Clcn3: (TS03, RT-PCR) PMID:23115349
- Clcn4 (chloride channel, voltage-sensitive 4): (TS03, RT-PCR) PMID:23115349
- Clcn5: (TS03, RT-PCR) PMID:23115349
- Clcn6: (TS03, RT-PCR) PMID:23115349
- Clcn7: (TS03, RT-PCR) PMID:23115349
- Clcnka: (TS03, RT-PCR) PMID:23115349
- Clcnkb (chloride channel, voltage-sensitive Kb): (TS03, RT-PCR) PMID:23115349
- Cldn7: (TS03, RT-PCR) PMID:16998848
- Clic1: (TS03, RT-PCR) PMID:16998848
- Clock: (TS03, RT-PCR) PMID:19020302; (TS03, RT-PCR) PMID:20412781
- Cnot2: (TS03, RT-PCR) PMID:20412781
- Cnot6: (TS03, RT-PCR) PMID:30478191
- Cnot6l (CCR4-NOT transcription complex, subunit 6-like): (TS03, RT-PCR) PMID:30478191
- Copg2: (TS03, RT-PCR) PMID:16998848
- Cox5a: (TS03, RT-PCR) PMID:16291927
- Cox5b: (TS03, RT-PCR) PMID:16291927
- Cox6b1: (TS03, RT-PCR) PMID:16291927
- Cox7b: (TS03, RT-PCR) PMID:16998848
- Coxfa4l2: (TS03, RT-PCR) PMID:30482269
- Cpe: (TS03, RT-PCR) PMID:16163737
- Cphx1: (TS03, RT-PCR) PMID:20412781
- Cpt2: (TS03, RT-PCR) PMID:15237209
- Crb3: (TS03, RT-PCR) PMID:29155075
- Creb3: (TS03, RT-PCR) PMID:20412781
- Ctcf: (TS03, RT-PCR) PMID:20412781
- Ctdsp1: (TS03, RT-PCR) PMID:20412781
- Ctdsp2: (TS03, RT-PCR) PMID:20412781
- Ctnnb1: (TS03, RT-PCR) PMID:20412781
- Cux1: (TS03, RT-PCR) PMID:20412781
- Cux2: (TS03, RT-PCR) PMID:20412781
- Cxadr: (TS03, RT-PCR) PMID:27226313
- Cxxc1: (TS03, RT-PCR) PMID:20412781
- Cyb5a: (TS03, RT-PCR) PMID:16998848
- Cyb5r3: (TS03, RT-PCR) PMID:16998848
- Dbf4: (TS03, RT-PCR) PMID:20412781
- Dcun1d4: (TS03, RT-PCR) PMID:20412781
- Dcun1d5: (TS03, RT-PCR) PMID:20412781
- Ddx6: (TS03, RT-PCR) PMID:9883581
- Deaf1: (TS03, RT-PCR) PMID:20412781
- Dek: (TS03, RT-PCR) PMID:20412781
- Dido1: (TS03, RT-PCR) PMID:20412781
- Dmbx1: (TS03, RT-PCR) PMID:20412781
- Dmtf1: (TS03, RT-PCR) PMID:20412781
- Dnmt1: (TS03, RT-PCR) PMID:20412781; (TS03, RT-PCR) PMID:15634679; 2 more
- Dnmt3a: (TS03, RT-PCR) PMID:15634679; (TS03, RT-PCR) PMID:18784354
- Dnmt3b: (TS03, RT-PCR) PMID:18784354; (TS03, RT-PCR) PMID:23293288
- Dnmt3l (DNA methyltransferase 3-like): (TS03, RT-PCR) PMID:18784354
- Dop1b: (TS03, RT-PCR) PMID:20412781
- Dpf2: (TS03, RT-PCR) PMID:20412781
- Dpm1: (TS03, RT-PCR) PMID:20412781
- Dppa3: (TS03, RT-PCR) PMID:21321204; (TS03, RT-PCR) PMID:37669129
- Dppa5a: (TS03, RT-PCR) PMID:12466296; (TS03, RT-PCR) PMID:8123591
- Dr1: (TS03, RT-PCR) PMID:20412781
- Drap1: (TS03, RT-PCR) PMID:20412781
- Dsc2 (desmocollin 2): (TS03, RT-PCR) PMID:7536656
- Dtl: (TS03, RT-PCR) PMID:28818995; (TS03, RT-PCR) PMID:17107960
- Duxbl1: (TS03, RT-PCR) PMID:20412781
- E2f1: (TS03, RT-PCR) PMID:21519154; (TS03, RT-PCR) PMID:20412781
- E2f2: (TS03, RT-PCR) PMID:20412781
- E2f4: (TS03, RT-PCR) PMID:20412781
- E2f5: (TS03, RT-PCR) PMID:20412781
- Eef1g: (TS03, RT-PCR) PMID:16930510
- Ehf: (TS03, RT-PCR) PMID:20412781
- Eif1a: (TS03, RT-PCR) PMID:9746750
- Eif2b2 (eukaryotic translation initiation factor 2B, subunit 2 beta): (TS03, RT-PCR) PMID:20412781
- Eif2s1: (TS03, RT-PCR) PMID:9746750
- Eif3h: (TS03, RT-PCR) PMID:20412781
- Eif4a2: (TS03, RT-PCR) PMID:9746750
- Eif4e: (TS03, RT-PCR) PMID:9746750
- Eif4ebp1: (TS03, western) PMID:33052068
- Eif5: (TS03, RT-PCR) PMID:9746750
- Elf1: (TS03, RT-PCR) PMID:20412781
- Elf2: (TS03, RT-PCR) PMID:20412781
- Elf3: (TS03, RT-PCR) PMID:20412781
- Elk1: (TS03, RT-PCR) PMID:20412781
- Elovl6: (TS03, RT-PCR) PMID:30482269
- Eomes: (TS03, western) PMID:15880683
- Ep300: (TS03, RT-PCR) PMID:39080296
- Erf: (TS03, RT-PCR) PMID:20412781
- Eri1: (TS03, RT-PCR) PMID:20412781
- Esr1 (estrogen receptor 1 (alpha)): (TS03, RT-PCR) PMID:20412781; (TS03, RT-PCR) PMID:10426580
- Esr2: (TS03, RT-PCR) PMID:10426580
- Esrrb: (TS03, RT-PCR) PMID:20412781; (TS03, RT-PCR) PMID:24670652
- Etv5: (TS03, RT-PCR) PMID:20412781
- Etv6: (TS03, RT-PCR) PMID:20412781
- Exoc2: (TS03, RT-PCR) PMID:20412781
- Exosc1: (TS03, RT-PCR); (TS03, RT-PCR) PMID:37940010
- Exosc10: (TS03, immunohistochemistry) PMID:34965385; (TS03, RT-PCR) PMID:37940010
- Exosc2: (TS03, RT-PCR) PMID:37940010
- Exosc3: (TS03, RT-PCR) PMID:37940010
- Exosc4 (exosome component 4): (TS03, RT-PCR) PMID:37940010
- Exosc5 (exosome component 5): (TS03, RT-PCR) PMID:37940010
- Exosc6 (exosome component 6): (TS03, RT-PCR) PMID:37940010
- Exosc7: (TS03, RT-PCR) PMID:37940010
- Exosc8: (TS03, RT-PCR) PMID:37940010; (TS03, RT-PCR) PMID:37669129
- Exosc9: (TS03, RT-PCR) PMID:37940010
- Fabp5: (TS03, RT-PCR) PMID:16998848
- Faf1 (Fas-associated factor 1): (TS03, RT-PCR) PMID:18303090
- Fblim1: (TS03, RT-PCR) PMID:20412781
- Fbxl19: (TS03, RT-PCR) PMID:20412781
- Fbxo43: (TS03, western) PMID:16456547
- Fbxo5: (TS03, western) PMID:16456547
- Fiz1: (TS03, RT-PCR) PMID:20412781
- Folr1: (TS03, RT-PCR) PMID:23904512; (TS03, RT-PCR) PMID:29034232
- Fosl2: (TS03, RT-PCR) PMID:20412781
- Foxj2: (TS03, RT-PCR) PMID:20412781
- Foxj3: (TS03, RT-PCR) PMID:20412781
- Foxk1: (TS03, RT-PCR) PMID:20412781
- Foxm1: (TS03, RT-PCR) PMID:20412781
- Foxn2: (TS03, RT-PCR) PMID:20412781
- Foxo1: (TS03, RT-PCR) PMID:20412781
- Furin: (TS03, RT-PCR) PMID:16163737
- Fxr1: (TS03, RT-PCR) PMID:16930510
- Gabpa: (TS03, RT-PCR) PMID:20412781
- Gadd45gip1: (TS03, RT-PCR) PMID:18200042
- Gapdh: (TS03, RT-PCR) PMID:18448678; (TS03, RT-PCR) PMID:37669129
- Gars1: (TS03, RT-PCR) PMID:16930510
- Gata1: (TS03, RT-PCR) PMID:20412781
- Gata2: (TS03, RT-PCR) PMID:20412781
- Gata4: (TS03, RT-PCR) PMID:20412781
- Gata6: (TS03, RT-PCR) PMID:20412781
- Gatad2b: (TS03, RT-PCR) PMID:20412781
- Gbx2: (TS03, RT-PCR) PMID:20412781
- Ggnbp2: (TS03, RT-PCR) PMID:20412781
- Gja1 (gap junction protein, alpha 1): (TS03, RT-PCR) PMID:8631157
- Gja5: (TS03, RT-PCR) PMID:8631157
- Gjb3: (TS03, RT-PCR) PMID:8631157
- Gjb4: (TS03, RT-PCR) PMID:8631157
- Gjc1 (gap junction protein, gamma 1): (TS03, RT-PCR) PMID:8631157
- Gli3: (TS03, RT-PCR) PMID:20412781
- Glis1: (TS03, RT-PCR) PMID:20412781
- Glis2: (TS03, RT-PCR) PMID:20412781
- Glyr1: (TS03, RT-PCR) PMID:20412781
- Gm45011: (TS03, northern) PMID:30550787; (TS03, RT-PCR) PMID:30550787
- Gmeb1: (TS03, RT-PCR) PMID:20412781
- Grhl2: (TS03, RT-PCR) PMID:20412781
- Gsk3a: (TS03, western) PMID:16941690
- Gsk3b: (TS03, western) PMID:16941690
- Gtf2a1: (TS03, RT-PCR) PMID:20412781
- Gtf2e1 (general transcription factor II E, polypeptide 1 (alpha subunit)): (TS03, RT-PCR) PMID:20412781
- Gtf2h2: (TS03, RT-PCR) PMID:20412781
- Gtf2i: (TS03, RT-PCR) PMID:20412781
- Gtf3a: (TS03, RT-PCR) PMID:20412781
- Gtf3c5: (TS03, RT-PCR) PMID:20412781
- H1f2: (TS03, RT-PCR) PMID:9499577
- H1f3 (H1.3 linker histone, cluster member): (TS03, RT-PCR) PMID:9499577
- H1f4: (TS03, RT-PCR) PMID:9499577
- H1f8: (TS03, RT-PCR) PMID:11171391
- H2-Q7: (TS03, RT-PCR) PMID:9746747
- H2-Q9: (TS03, RT-PCR) PMID:9746747
- H2az1: (TS03, RT-PCR) PMID:23904512; (TS03, RT-PCR) PMID:23677982
- H3f3a: (TS03, RT-PCR) PMID:18784354
- Hand1: (TS03, RT-PCR) PMID:20412781
- Hba-a1 (hemoglobin alpha, adult chain 1): (TS03, RT-PCR) PMID:30482269
- Hbb: (TS03, RT-PCR) PMID:30482269
- Hbp1: (TS03, RT-PCR) PMID:20412781
- Hdac1: (TS03, RT-PCR) PMID:31356635
- Hesx1: (TS03, RT-PCR) PMID:20412781
- Hhex: (TS03, RT-PCR) PMID:20412781
- Hif1a: (TS03, RT-PCR) PMID:20412781
- Hinfp: (TS03, RT-PCR) PMID:20412781
- Hivep1: (TS03, RT-PCR) PMID:20412781
- Hltf: (TS03, RT-PCR) PMID:20412781
- Hmbox1: (TS03, RT-PCR) PMID:20412781
- Hmg20a: (TS03, RT-PCR) PMID:20412781
- Hmg20b: (TS03, RT-PCR) PMID:20412781
- Hmga2: (TS03, RT-PCR) PMID:20412781
- Hmgb1: (TS03, RT-PCR) PMID:9767109; (TS03, RT-PCR) PMID:17290427; 1 more
- Hmgb3: (TS03, RT-PCR) PMID:37669129
- Hmgxb3: (TS03, RT-PCR) PMID:20412781
- Hmgxb4: (TS03, RT-PCR) PMID:20412781
- Hp: (TS03, RT-PCR) PMID:30482269
- Hsf1: (TS03, RT-PCR) PMID:24670652; (TS03, RT-PCR) PMID:20412781
- Hspa9: (TS03, RT-PCR) PMID:37669129
- Hspb1: (TS03, RT-PCR) PMID:11774370
- Hspbap1: (TS03, RT-PCR) PMID:20412781
- Ibtk: (TS03, RT-PCR) PMID:20412781
- Id2: (TS03, RT-PCR) PMID:20412781
- Id3: (TS03, RT-PCR) PMID:20412781
- Igf2bp2: (TS03, western) PMID:31406667
- Ikbkg (inhibitor of kappaB kinase gamma): (TS03, RT-PCR) PMID:20412781
- Ikzf5: (TS03, RT-PCR) PMID:20412781
- Il1b: (TS03, RT-PCR) PMID:8953518
- Ing1: (TS03, RT-PCR) PMID:20412781
- Ing2: (TS03, RT-PCR) PMID:20412781
- Ing3: (TS03, RT-PCR) PMID:20412781
- Ing4: (TS03, RT-PCR) PMID:20412781
- Ing5: (TS03, RT-PCR) PMID:20412781
- Ints12: (TS03, RT-PCR) PMID:20412781
- Iqgap1: (TS03, RT-PCR) PMID:14516655
- Iqgap2: (TS03, RT-PCR) PMID:14516655
- Irf3: (TS03, RT-PCR) PMID:20412781
- Isyna1 (myo-inositol 1-phosphate synthase A1): (TS03, RT-PCR) PMID:16930510
- Iws1: (TS03, RT-PCR) PMID:30846735
- Jade1: (TS03, RT-PCR) PMID:20412781
- Jarid2: (TS03, RT-PCR) PMID:20412781
- Jazf1: (TS03, RT-PCR) PMID:20412781
- Jmjd4: (TS03, RT-PCR) PMID:20412781
- Jmjd6: (TS03, RT-PCR) PMID:20412781
- Jrk: (TS03, RT-PCR) PMID:20412781
- Kat2a: (TS03, RT-PCR) PMID:20412781
- Kat2b: (TS03, RT-PCR) PMID:20412781
- Kat6b: (TS03, RT-PCR) PMID:20412781
- Kat7 (K(lysine) acetyltransferase 7): (TS03, RT-PCR) PMID:20412781
- Kcmf1: (TS03, RT-PCR) PMID:20412781
- Kcnh2: (TS03, RT-PCR) PMID:14668215
- Kcnn3: (TS03, western) PMID:22416006; (TS03, RT-PCR) PMID:22416006
- Kdm3b (KDM3B lysine (K)-specific demethylase 3B): (TS03, RT-PCR) PMID:20412781
- Kdm4a: (TS03, RT-PCR) PMID:20412781; (TS03, RT-PCR) PMID:19696013
- Kdm4b (lysine (K)-specific demethylase 4B): (TS03, RT-PCR) PMID:20412781; (TS03, RT-PCR) PMID:19696013
- Kdm4c: (TS03, RT-PCR) PMID:19696013; (TS03, RT-PCR) PMID:20412781
- Kdm5a: (TS03, RT-PCR) PMID:20412781
- Kdm5b: (TS03, RT-PCR) PMID:20412781
- Kdm5c: (TS03, RT-PCR) PMID:20412781
- Kdm6a: (TS03, RT-PCR) PMID:20412781
- Kdm8: (TS03, RT-PCR) PMID:20412781
- Klf10: (TS03, RT-PCR) PMID:20412781
- Klf11 (Kruppel-like transcription factor 11): (TS03, RT-PCR) PMID:20412781
- Klf13 (Kruppel-like transcription factor 13): (TS03, RT-PCR) PMID:20412781
- Klf16: (TS03, RT-PCR) PMID:20412781
- Klf17 (Kruppel-like transcription factor 17): (TS03, RT-PCR) PMID:20412781
- Klf2: (TS03, RT-PCR) PMID:20412781
- Klf3: (TS03, RT-PCR) PMID:20412781
- Klf4 (Kruppel-like transcription factor 4 (gut)): (TS03, RT-PCR) PMID:20412781
- Klf5: (TS03, RT-PCR) PMID:20412781; (TS03, RT-PCR) PMID:18983969
- Klf8: (TS03, RT-PCR) PMID:20412781
- Klf9 (Kruppel-like transcription factor 9): (TS03, RT-PCR) PMID:20412781
- Krabd3: (TS03, RT-PCR) PMID:20412781
- Krt18: (TS03, RT-PCR) PMID:16998848
- Krt8: (TS03, RT-PCR) PMID:16998848
- Lasp1: (TS03, RT-PCR) PMID:20412781
- Lcor: (TS03, RT-PCR) PMID:20412781
- Ldb1: (TS03, RT-PCR) PMID:20412781
- Lef1: (TS03, RT-PCR) PMID:20412781
- Lhx8: (TS03, RT-PCR) PMID:20412781
- Lig1: (TS03, RT-PCR) PMID:18784354
- Lig3: (TS03, RT-PCR) PMID:18784354
- Limd1: (TS03, RT-PCR) PMID:20412781
- Limk1: (TS03, RT-PCR) PMID:20412781
- Limk2: (TS03, RT-PCR) PMID:20412781
- Lims1: (TS03, RT-PCR) PMID:20412781
- Lims2: (TS03, RT-PCR) PMID:20412781
- Lin28a: (TS03, RT-PCR) PMID:23172912
- Lmnb2: (TS03, RT-PCR) PMID:16998848
- Lmo1: (TS03, RT-PCR) PMID:20412781
- Lsr: (TS03, RT-PCR) PMID:16930510; (TS03, RT-PCR) PMID:20412781
- Lztr1: (TS03, RT-PCR) PMID:20412781
- Mael (maelstrom spermatogenic transposon silencer): (TS03, RT-PCR) PMID:20412781
- Mafg: (TS03, RT-PCR) PMID:20412781
- Mafk (Maf bZIP transcription factor K): (TS03, RT-PCR) PMID:20412781
- Map2k3: (TS03, RT-PCR) PMID:17214902
- Map2k4: (TS03, RT-PCR) PMID:17214902
- Map2k6 (mitogen-activated protein kinase kinase 6): (TS03, RT-PCR) PMID:17214902
- Map3k3 (mitogen-activated protein kinase kinase kinase 3): (TS03, RT-PCR) PMID:17214902
- Mapk14: (TS03, RT-PCR) PMID:17214902
- Marf1: (TS03, western) PMID:23090997; (TS03, RT-PCR) PMID:23090997
- Mark2: (TS03, RT-PCR) PMID:16123238
- Mat2b: (TS03, RT-PCR) PMID:32046373
- Max: (TS03, RT-PCR) PMID:20412781
- Mbd1 (methyl-CpG binding domain protein 1): (TS03, RT-PCR) PMID:20412781; (TS03, RT-PCR) PMID:18784354
- Mbd2: (TS03, RT-PCR) PMID:18784354
- Mbd3 (methyl-CpG binding domain protein 3): (TS03, RT-PCR) PMID:18784354
- Mbd4: (TS03, RT-PCR) PMID:18784354
- Mcm7: (TS03, RT-PCR) PMID:37669129
- Mef2d: (TS03, RT-PCR) PMID:20412781
- Meis2: (TS03, RT-PCR) PMID:20412781
- Mesp2: (TS03, RT-PCR) PMID:20412781
- Mfn2: (TS03, western) PMID:16083859
- Mga: (TS03, RT-PCR) PMID:20412781
- Mier2: (TS03, RT-PCR) PMID:20412781
- Mir125a: (TS03, RT-PCR) PMID:18347971
- Mir125b-1: (TS03, RT-PCR) PMID:18347971
- Mir125b-2: (TS03, RT-PCR) PMID:18347971
- Mir135a-1: (TS03, RT-PCR) PMID:22132158
- Mir135a-2 (microRNA 135a-2): (TS03, RT-PCR) PMID:22132158
- Mir145a: (TS03, RT-PCR) PMID:22203953
- Mir151: (TS03, RT-PCR) PMID:23571754
- Mir16-1: (TS03, RT-PCR) PMID:22203953
- Mir16-2: (TS03, RT-PCR) PMID:22203953
- Mir196b: (TS03, RT-PCR) PMID:22203953
- Mir1a-1: (TS03, RT-PCR) PMID:23571754
- Mir1a-2: (TS03, RT-PCR) PMID:23571754
- Mir370: (TS03, RT-PCR) PMID:23399934
- Mkrn1: (TS03, RT-PCR) PMID:20412781
- Mkrn2: (TS03, RT-PCR) PMID:20412781
- Mllt10: (TS03, RT-PCR) PMID:20412781
- Mllt6 (myeloid/lymphoid or mixed-lineage leukemia; translocated to, 6): (TS03, RT-PCR) PMID:20412781
- Mnt: (TS03, RT-PCR) PMID:20412781
- Mrpl17: (TS03, RT-PCR) PMID:37940010
- Mrtfa: (TS03, RT-PCR) PMID:20412781
- Msh6: (TS03, RT-PCR) PMID:20412781
- Msx1: (TS03, RT-PCR) PMID:20412781
- Mta1: (TS03, RT-PCR) PMID:20720167
- Mta2: (TS03, RT-PCR) PMID:20412781; (TS03, RT-PCR) PMID:20720167
- Mta3: (TS03, RT-PCR) PMID:20412781; (TS03, RT-PCR) PMID:20720167
- Mterf3: (TS03, RT-PCR) PMID:20412781
- Mtf1 (metal response element binding transcription factor 1): (TS03, RT-PCR) PMID:20412781

Structure: 4-cell stage conceptus
Identifier: EMAPA:36043
Parent terms: is a 4-8 cell stage conceptus
Child terms with annotated genes: second polar body (15); 4-cell stage embryo (519)
